# EMX1 (empty spiracles homeobox 1)

Organism: Homo sapiens
Source: ChEA3 tissue library, colon
Content: genes co-expressed with the factor in samples of this tissue

Co-expressed genes (300):
PNMT, HNRNPA1P33, TP53AIP1, RPL38P4, FREY1, BEND3, PTPRU, USH1G, TMEM52, RGS9BP, RP11-872D17.8, CASTOR2, KRT85, BAMBI, CCDC187, EEF2, DUSP9, GPR15, GNAT3, EPHA1, AC000095.9, STOX1, MBOAT2, LA16C-349E11.1, DDX50,
LRP8, IMPDH2, SLC9A5, CR392000.1, CAMK2N2, AD000091.3, H2BC12L, CPOX, OXR1, CD36, H2BC27P, GTF2IP5, PRR25, RP11-1378G18.1, NOTUM, UBR7, MSX2, WDHD1, NKX2-5, AC130360.8, FAM220A, IGFL2, RP11-295H24.3, KCNJ11, CBX3P1,
ARID3C, ZNRF3, MREG, RP11-659P15.2, H2AC11, RP11-355K23B.1, TSPEAR, EGFR, RP11-578F21.2, ADIPOR1P2, P2RX6P, RP11-565H13.3, KLK7, RP11-496I2.5, RACK1, AC007326.9, RPS24, MAP6D1, EPOP, KATNBL1P2, BRI3P1, JAG2, RP11-274B18.3, CLPSL2, TMIE,
C1QL1, S100A5, AXIN2, CCDC87, TFAM, SMIM45, RP11-1084J3.3, AIF1L, AC068044.1, KRT16, CDC14B, RP3-468K18.7, H2AC12, H2BP1, CBX8, CITED1, CD164L2, DNA2, PFKM, RP11-329A14.1, TCEAL6, RFC1, CCNB3, LSM11, ELOVL3,
GRHL3, VARS2, HABP4, UBE3C, GXYLT1P3, KCNB2, MINDY2, RPL22L1, PTK7, H1-6, SAPCD2, RPS4X, EEF1G, IFNA1, ABCA3, H1-2, BRD7, XPOTP1, RP11-5P18.10, RP11-815J4.7, TANC1, PPA1, LHB, DGCR5, DDX21,
RPL4, MEX3D, PARN, ZMYND15, RTN4R, ERP29P1, RP11-667F9.1, THA1P, RP11-723O4.6, RP11-640N20.8, TYSND1, NPM3, ADCK2, HESX1, CAMSAP1, PACC1, MIMS3P, RP11-212P7.1, NOA1, LL0XNC01-131B10.2, RPS18, FZD7, SLBP, GID8, ZNF204P,
BRF1, TXNRD3, AKR1B1P2, RP11-60C6.5, CTB-60B18.10, H2BC5, ZNF74, ANXA1, POR, RP11-411B10.8, RDH12, SEMA4F, SUN1, RP11-439M15.1, MAFA, RP11-172F4.2, PALS2, MICU1, MSH2, RPL17P22, PRDM12, H1-4, PAK6, RP11-757F18.3, RP11-697N18.1,
CCT6A, RP11-85G20.2, RPL32P29, ACTG1, LANCL1, TXLNA, NUP133, WIPI2, H2AC7, RNF224, CDCA4, GLS2, RNF187, SPAST, MRPS18AP1, HEXIM2, RRP1B, KIF11, VPS37D, NAB2, GLCE, MEMO1P1, NF2, LRPPRC, RPLP0,
RP11-342M1.7, TFIP11, TMA16P1, LRRC37A6P, TCAF1P1, SOCS7, HSPB3, GTF2I, SOX8, PELI3, MIOS, H2BC12, PTPRO, RPL36AP15, NSMCE3, DHX40, KRTAP12-1, FAM241B, STARD7, SUPT16H, PDE4B, NCAPD3, TXNDC16, IARS2, RIMBP3C,
AL021546.6, ICMT, RLIMP2, CRISPLD2, TCAF1, BEGAIN, ATOH7, H3C7, RPL12, RP11-638O6.1, RPL7A, CDCA7L, ANP32D, MT4, AC003006.7, NAPG, H4C16, EIF3L, FOXK1, AC073850.6, H2BC17, YEATS4, CBFB, AC012065.5, WDR45BP1,
LRP3, PRR5-ARHGAP8, EEF1B2, CBX2, RP11-155G14.5, RPS3, EML5, HSF2BP, GPRIN1, RP11-424C20.2, RRN3, H2AC13, DLGAP5, H3C2, C19orf81, LL0XNC01-221F2.2, ALKBH5, RPUSD4, TCF19, C1orf216, IFNA13, ERCC3, CEP85, SMKR1, CD109,
PSAT1P1, H3C10, RP11-345J4.3, ABCF2, PLEKHG4, NBPF2P, FAM169A, DENND5B, H3C4, PPP1R8, RPL5, AK3P3, BAZ1B, UNC45A, RCOR1, PPM1AP1, PMPCB, TCFL5, RBBP8, PUS1, UXS1, OXCT2P1, TSPAN33, SLC39A6, XXYLT1
